Organism: Homo sapiens
Source: ChEA3 tissue library, circulatory
Content: genes co-expressed with the factor in samples of this tissue

Co-expressed genes (300):
RAB20 CREG1 DDIT3 RABGEF1 CEBPD IFI30 RAB39B BHLHE41 MBP IFRD1 LGALS3 MEIS3 GLRX F3 GPNMB ARL4D SLCO3A1 MPC2 IAH1 NFE2L2 ABTB2 MAP3K8 OSMR HERPUD1 NUAK2
SELENOM KLF4 WTAP DNAJC25-GNG10 OSCAR SLC31A2 NFIL3 MSC PTK2B TIPARP PLEKHA4 ID2 VDR RAB31 ITM2C MR1 S100A3 GGT7 CD44 AIFM2 SERP2 APOE PLAC9 PLIN2 TNFAIP3
SDC2 CYTH3 CH507-42P11.8 IFI27L2 SLC67A1 NFKBIZ TNFAIP2 SNAI2 SGPP1 TM4SF19 KREMEN1 S100A4 HDDC2 CSGALNACT2 WDR45 HSPA1A VASN CSTA SH3KBP1 ALDH3B1 HEXIM1 GLIS3 PTS ZC3H12A BLVRB
RBP5 DUSP10 SERTAD2 IL10RB ELOVL7 HIVEP2 GADD45B COL6A2 EGFR TMEM200B GSE1 MXRA8 COL1A2 MID1IP1 CBX4 UMAD1 PIM1 CYB5A DNAJB1 HK2 RNASET2 NBPF14 SLC22A15 SLC6A9 SOD2
CD80 OSM FAS GEM FYRD1 ARNT2 TOB1 PODNL1 TMEM138 SIK3 PABPC1L HSPB2 SMIM3 NDRG1 POLE4 MMP19 VSIR BHLHE40 TEAD3 CDH16 COL3A1 LGALS3BP LMO4 JUNB NCF2
CNST ANXA8L1 NQO2 PHYH AMPD3 C1QA NR3C1 SDS PDXK GADD45A ZNF558 TNC ADAMTS2 FTL EEIG1 SERPING1 SMAD7 CD86 RP11-758N13.3 CTF1 RNF13 RAB3IL1 ASNS EML4 TYMP
CALHM6 GUCY2D TTC7A EPS8L2 AK6 PCOLCE C22orf46P CKB COL1A1 DIPK1A METRNL C12orf57 CCDC91 IL26 APBB1IP DLX5 EAF2 PKDCC PTPRH CD72 JDP2 CCDC8 PRSS35 TSC22D1 SPRED2
COL7A1 CDC14B AVPI1 SRA1 FCER1G TMEM198 ZBTB43 CIDECP1 ICAM1 RGS10 PID1 FZD2 COL6A1 TTPAL CFD NFKBIA PIGX GRAMD2B KLF10 AKT2 PAK1 ADAMTSL5 SNX10 TUFT1 FAM231D
PTPRO ATP6V1B1 TIMP1 COPZ2 MMP23B AZI2 LOXL1 CD83 CA2 TMIGD3 FAM177A1 TMEM167B MS4A4A THEMIS KLF5 LGMN GPR68 LARP6 SOWAHC TXN TSKS THBS2 SMIM10L2B CHCHD6 CHPF
MACROH2A2 PMM1 ADCY10 CFAP300 AQP9 COX7A1 WAS ATF3 DENND2B B4GALT4 SPP1 ORMDL3 CLMP PRRX2 HLA-DMA ADM2 STAM SERPINF1 MGAT3 ALKAL2 USE1 NBPF10 HCAR2 SAMD3 ASS1
PDLIM2 FOS GNG2 FOLR2 GPR137B IGSF6 C3orf80 TRIM36 KRT17 ATP6AP2 NKIRAS1 AURKC UST TPBG RP11-686D22.10 ASAH1 DRD4 KCNAB2 G0S2 ARL4C AC024060.1 CD53 CREB3L1 PTPRJ LUM
VMO1 ERFE NCF4 ELOC HOOK2 TNFRSF11B THY1 LURAP1L HCAR3 HAPLN4 CCDC107 WFDC3 NGF C11orf96 ABHD3 RAP2CP1 TNFAIP8 ADGRE5 IL2RA TM6SF2 NENF MTCO2P2 UGCG APOC1 THG1L

Transcription factor: CEBPB (CCAAT enhancer binding protein beta)
